Gene list: sugar-phosphatase activity
Species: Homo sapiens
Database: Harmonizome dataset GO Molecular Function Annotations
Description: Catalysis of the reaction: sugar phosphate + H2O = sugar + phosphate. (Gene Ontology, GO_0050308)
Link: http://amigo.geneontology.org/amigo/term/GO:0050308
Set type: molecular function
Association: gene-molecular function associations from curated gene annotations
Measurement: association by literature curation

Genes (10):
FBP1 FBP2 G6PC1 G6PC2 G6PC3 PFKFB1 PFKFB2 PFKFB3 PFKFB4 TIGAR
